Gene list: 16804116-Table4
Species: Homo sapiens
Database: Harmonizome dataset GeneSigDB Published Gene Signatures
Study: PMID:16804116
Link: http://genesigdb.org/genesigdb/signaturedetail.jsp?signatureId=16804116-Table4
Set type: PubMedID
Association: gene-PubMedID associations by PubMedID of publication reporting gene signature
Measurement: association by data aggregation

Genes (41):
- DDAH2 (DDAH family member 2, ADMA-independent)
- MET (MET proto-oncogene, receptor tyrosine kinase)
- WNT6 (Wnt family member 6)
- MAF (MAF bZIP transcription factor)
- PTEN (phosphatase and tensin homolog)
- WNT5A (Wnt family member 5A)
- VAV3 (vav guanine nucleotide exchange factor 3)
- LAPTM5 (lysosomal protein transmembrane 5)
- SYK (spleen associated tyrosine kinase)
- CAV1 (caveolin 1)
- SEPTIN9 (septin 9)
- FRZB (frizzled related protein)
- IL6R (interleukin 6 receptor)
- ERCC5 (ERCC excision repair 5, endonuclease)
- AASDHPPT (aminoadipate-semialdehyde dehydrogenase-phosphopantetheinyl transferase)
- EDNRB (endothelin receptor type B)
- RAD52 (RAD52 DNA repair protein)
- FAM13A (family with sequence similarity 13 member A)
- HGF (hepatocyte growth factor)
- PIM1 (Pim-1 proto-oncogene, serine/threonine kinase)
- IGF1R (insulin like growth factor 1 receptor)
- PABPC4 (poly(A) binding protein cytoplasmic 4)
- DEK (DEK proto-oncogene)
- WNT10B (Wnt family member 10B)
- DKK1 (dickkopf Wnt signaling pathway inhibitor 1)
- MTSS1 (MTSS I-BAR domain containing 1)
- XRCC4 (X-ray repair cross complementing 4)
- CD52 (CD52 molecule)
- DICER1 (dicer 1, ribonuclease III)
- CD19 (CD19 molecule)
- DST (dystonin)
- VAV2 (vav guanine nucleotide exchange factor 2)
- XRCC3 (X-ray repair cross complementing 3)
- MCM5 (minichromosome maintenance complex component 5)
- SMPDL3B (sphingomyelin phosphodiesterase acid like 3B)
- MUC1 (mucin 1, cell surface associated)
- PAX5 (paired box 5)
- FZD6 (frizzled class receptor 6)
- NCAM1 (neural cell adhesion molecule 1)
- CCND3 (cyclin D3)
- ARPC1B (actin related protein 2/3 complex subunit 1B)
